Glyoxylic acid
Homo sapiens, Harmonizome dataset HMDB Metabolites of Enzymes

A 2-oxo monocarboxylic acid that is acetic acid bearing an oxo group at the alpha carbon atom. (Chemical Entities of Biological Interest Ontology, CHEBI_16891)

Link: http://www.hmdb.ca/metabolites/HMDB00119
Set type: metabolite
Association: protein-metabolite associations by manual literature curation
Measurement: association by literature curation

Genes (10):
HOGA1, GRHPR, AGXT, SLC16A3, PAM, DAO, KYAT3, HAO2, HAO1, AGXT2
